Disease: Hypomyelinating Leukodystrophy 28
Species: Rattus norvegicus
Database: Rat Genome Database disease ontology annotations
Description: An autosomal recessive disorder characterized by developmental delay and nystagmus in infancy, followed by significant learning disabilities and progressive motor deterioration within the first decade. Caused by homozygous mutation in the MAL gene on chromosome 2q11.
Identifier: DOID:9009234
Synonyms: HLD28
Parent terms: is a hypomyelinating leukodystrophy
Evidence codes: ISO sequence orthology

Genes annotated directly (1):
- Mal (mal, T-cell differentiation protein): ISO from ClinVar; ISO from OMIM
